Organism: Rattus norvegicus
Source: Alliance of Genome Resources disease annotations
Evidence codes: IDA direct assay; IEA electronic annotation; IEP expression pattern; IMP mutant phenotype

Associated genes (12):
- Cblif (cobalamin binding intrinsic factor): implicated, IMP PMID:1097299
- Trpv1 (transient receptor potential cation channel, subfamily V, member 1): marker, IEP PMID:32764237
- Ccl2 (C-C motif chemokine ligand 2): implicated, IDA PMID:23892052
- Nfkbia (NFKB inhibitor alpha): implicated, IDA PMID:25335260
- Gstm2 (glutathione S-transferase mu 2): implicated via orthology, IEA based on GSTM1 (Hsa)
- Arpc1b (actin related protein 2/3 complex, subunit 1B): implicated via orthology, IEA based on ARPC1B (Hsa)
- Tnf (tumor necrosis factor): implicated, IDA PMID:25335260
- Trpa1 (transient receptor potential cation channel, subfamily A, member 1): marker, IEP PMID:32764237
- Mir155 (microRNA 155): marker via orthology, IEA based on MIR155 (Hsa)
- Ptgs2 (prostaglandin-endoperoxide synthase 2): implicated, IMP PMID:18646190
- Gstm1 (glutathione S-transferase mu 1): implicated via orthology, IEA based on GSTM1 (Hsa)
- Nod2 (nucleotide-binding oligomerization domain containing 2): implicated via orthology, IEA based on NOD2 (Hsa)

Further genes annotated to more specific terms (17):
Ccl26, Nos2, Mir375, Gpx2, Il5, Trem1, RT1-Db1, RT1-Bb, Gsr, RT1-Db2, Jak2, Il6, Ptpn11, Pth, Atp4b, RT1-B, Mir146a

Disease: gastritis
A stomach disease that is an inflammation of the lining of the stomach.
Identifier: DOID:4029
Synonyms: Gastritides
Parent terms: is a gastroenteritis; is a stomach disease
Child terms with annotated genes: eosinophilic gastroenteritis (2); bacterial gastritis (4); alcoholic gastritis (5); atrophic gastritis (9)
